Organism: Homo sapiens
Source: ChEA3 tissue library, muscle
Content: genes co-expressed with the factor in samples of this tissue

Co-expressed genes (300):
DUXA, SSU72L5, MBD3L3, PRAMEF12, KDM4E, SSU72L4, TRIM51FP, RP11-321E2.6, PRAMEF1, RP11-432M8.9, TRIM53AP, RP11-432M8.11, PRAMEF11, PRAMEF6, SSU72L2, PRAMEF10, RP11-432M8.13, FRG2EP, RP11-735A19.2, PRAMEF14, RP11-60C6.6, RP11-432M8.8, TRIM49B, TRIM51HP, HNRNPCL1,
AC004870.5, SNAI1P1, ZSCAN5B, PRAMEF22, PRAMEF28P, PRAMEF20, MBD3L2, TRIM64B, RPL7P35, TRIM51G, RP11-56P9.11, TRIM53BP, RFPL4B, RP11-60C6.5, TRIM48, DPPA3, PRAMEF5, RP11-63E5.1, PRAMEF7, PRELID3BP4, FRG2, TRIM51, TRIM49D2, HNRNPCL2, CTC-512J14.5,
RP11-432M8.17, TRIM53CP, ZNF217, PRELID3BP6, RP11-321E2.13, PRAMEF8, ZSCAN5DP, TRIM49D1, FRG2B, PRAMEF2, RP11-321E2.10, ZSCAN4, ZNF280A, PRAMEF15, FAM90A28P, PRR23D1, TRIM51BP, AC073135.3, PRAMEF4, RP11-554D14.4, TRIM43B, RP11-366M4.19, PNP, NLRP4, RP11-60C6.8,
MBD3L5, TRIM51DP, RP11-219H23.2, ZNF705EP, PRR23D2, ZNF679, ZSCAN5C, RP11-432M8.2, PRAMEF18, RP11-707M1.9, CTB-25J19.1, KHDC1P1, PRAMEF27, RP11-88I21.1, RP11-265D19.6, SLC34A2, FRG2C, RP11-321E2.11, HNRNPCL3, TRIM43, KLF18, PRSS58, CCNA1, PRAMEF17, PRAMEF26,
ALPG, ALYREF, PRAMEF33, TRIM51CP, RP11-107P7.1, RP11-366M4.8, PRAMEF32P, RBBP6, FAM90A27P, FAM90A25P, TRIM49, RFPL2, PRAMEF36P, PRAMEF35P, RP11-123G9.1, PRAMEF9, NT5C1B, TPRX1, SIAH1, NT5C1B-RDH14, RP11-366M4.14, KHDC1L, TRIM43CP, B3GALNT2P1, PRAMEF30P,
TRIM49C, RFPL1, TRIM64, ZNF705A, DNTT, CTD-2325A15.3, FAM90A23, DBR1, RP11-257K9.8, RFPL4A, NEUROG2, NXF1, TAF4B, FRG2FP, TPRX2, RP11-471N19.1, RP11-432M8.19, RP11-432M8.12, AC084121.17, TRIM64FP, RFPL3S, SSU72L6, C1DP2, PRAMEF25, UBTFL7,
RP11-1217F2.22, CTC-360J11.5, DUXB, RP11-313I2.7, TFIP11, KRT19P1, CT476828.11, CT476828.22, C1DP3, ZNF296, KLF17, TRIM51EP, GTF2F1, USP29, DEFB119, ZNF735, ATP5PBP7, RP11-72M10.5, FOXR1, RP11-738O11.9, PTP4A1, RP11-440D17.5, CTD-2132H18.5, STARP1, RP11-351I21.7,
PRAMEF13, ATP5PBP3, CTC-360J11.6, RFPL4AL1, RP11-56P9.4, FOXO1B, AC073135.2, RP11-506B6.7, CLEC17A, RP11-440D17.1, RP11-321E2.5, ODC1, PRELID3BP7, C1DP4, UBTFL5, RP11-360K13.2, ZNF214, AL008723.1, ZNF551, FAM90A2P, PRR20C, RP11-313I2.10, FAM90A17, UBTFL1, BRDTP1,
ZNHIT6, ZIM3, RP11-72M10.8, ZNF705G, ZNF705D, SPTY2D1, RP11-292I17.1, RP11-432M8.16, PRR20A, PRR20B, PRR20D, PRR20E, BECN2, SRSF8, SPMAP2, FAM90A10, USP17L7, CTR9, RBMXP4, SPAG11A, PRAMEF31P, UBTFL6, RP11-72M10.7, H1-6, OR10H1,
ARC, PRAMEF34P, RP11-1236K1.8, FAM90A15, RP11-432M8.20, TRIM64EP, RP11-554D14.5, OR2W6P, NFYA, AL031601.4, RP11-404J24.1, RP11-357K9.2, EOMES, PHB1P11, INSM1, SPANXN3, CKBP1, AC079395.1, RFPL3, CTC-287O8.1, RP11-321E2.2, MAP2K4P1, CTB-14A14.2, RP11-1195F20.7, BHLHE22,
RP11-432M8.3, ALG1L15P, RP11-440D17.2, RP11-72M10.2, USP17L8, DUSP21, KRT8P50, KLHL15, RP11-10F11.3, AP000648.3, TRIM36, CCR8, RP11-435F17.3, HMGB3P23, FBXO33, TRIM64DP, UBTFL3, FAM90A13, FAM218A, SIRT1, OR2B6, FAHD2P1, OXSR1, UBTFL2, PSPN,
RP13-177J6.4, EEF1A1P36, RP11-369J21.11, SLC10A4, UTS2, RPS17P11, YTHDC1, CH17-223I5.1, SRRT, WDR47, DDIAS, SSU72P6, OR4A16, AC018892.8, AC009237.4, MED26, RP11-456P18.2, AVPI1, SETP21, RP11-358N4.6, CTD-2353N24.1, EXOSC10, SPANXN5, PIGHP1, CDKN2AIP

Transcription factor: LEUTX (leucine twenty homeobox)
